Disease: autosomal recessive nonsyndromic deafness 111
Species: Rattus norvegicus
Database: Rat Genome Database disease ontology annotations
Description: An autosomal recessive nonsyndromic deafness characterized by early-onset, moderate to severe sensorineural hearing loss with no vestibular involvement that has material basis in homozygous or compound heterozygous mutation in the MPZL2 gene on chromosome 11q23.33.
Identifier: DOID:0111640
Synonyms: autosomal recessive deafness 111; DFNB111; HEARING LOSS, AUTOSOMAL RECESSIVE 111; MPZL2-related condition
Parent terms: is a autosomal recessive nonsyndromic deafness
Evidence codes: ISO sequence orthology; ISS sequence or structural similarity

Genes annotated directly (1):
- Mpzl2 (myelin protein zero-like 2): ISO from OMIM; ISO from ClinVar PMID:25741868; ISS from MouseDO
